PMC10247733-41408 2023 863 MOESM2 ESM.pdf-579-ZNF74 ZNF74
Homo sapiens, Enrichr library Rummagene transcription factors

Study: PMC10247733
Set type: gene sets mined from supplementary tables of open-access papers
Resource: https://rummagene.com/

Genes (22):
- ZNF267 (zinc finger protein 267)
- ZNF419 (zinc finger protein 419)
- ZNF740 (zinc finger protein 740)
- ZNF746 (zinc finger protein 746)
- ZNF750 (zinc finger protein 750)
- ZNF76 (zinc finger protein 76)
- ZNF764 (zinc finger protein 764)
- ZNF768 (zinc finger protein 768)
- ZNF770 (zinc finger protein 770)
- ZNF771 (zinc finger protein 771)
- ZNF773 (zinc finger protein 773)
- ZNF775 (zinc finger protein 775)
- ZNF777 (zinc finger protein 777)
- ZNF780A (zinc finger protein 780A)
- ZNF780B (zinc finger protein 780B)
- ZNF784 (zinc finger protein 784)
- ZNF786 (zinc finger protein 786)
- ZNF787 (zinc finger protein 787)
- ZNF790 (zinc finger protein 790)
- ZNF791 (zinc finger protein 791)
- ZNF836 (zinc finger protein 836)
- ZNF841 (zinc finger protein 841)
